GO term: glycoside-pentoside-hexuronide:cation symporter activity
Species: Escherichia coli K-12
Database: Gene Ontology annotations
Description: Enables the transfer of a solute or solutes from one side of a membrane to the other according to the reaction: (glycoside, pentoside or hexuronide)(out) + monovalent cation(out) = (glycoside, pentoside or hexuronide)(in) + monovalent cation(in). The cation is Na+, Li+ or H+.
Identifier: GO:0015486
Parent terms: is a carbohydrate:monoatomic cation symporter activity
Aspect: molecular function
Evidence codes: RCA reviewed computational analysis

Genes annotated directly (1):
- melB (melibiose:H(+)/Na(+)/Li(+) symporter): enables, RCA PMID:8031825
